# cellular response to hydroxyurea

Organism: Danio rerio
Source: Gene Ontology annotations
Aspect: biological process
Evidence codes: IEA electronic annotation; ISS sequence or structural similarity

Any process that results in a change in state or activity of a cell (in terms of movement, secretion, enzyme production, gene expression, etc.) as a result of a hydroxyurea stimulus.

Genes annotated directly (1):
- ddi2 (DNA-damage inducible protein 2): involved in, ISS; IEA

Identifier: GO:0072711
Synonyms: cellular response to HU
Parent terms: is a response to hydroxyurea; is a cellular response to nitrogen compound
